# dehydrated hereditary stomatocytosis

Organism: Rattus norvegicus
Source: Alliance of Genome Resources disease annotations
Evidence codes: IEA electronic annotation

A hemolytic anemia characterized by altered intracellular cation content and cellular dehydration of erythocytes resulting in increased mean corpuscular hemoglobin concentrations and altered cell shapes.

Associated genes (2):
- Piezo1 (piezo-type mechanosensitive ion channel component 1): implicated via orthology, IEA based on pezo-1 (Cel)
- Piezo2 (piezo-type mechanosensitive ion channel component 2): implicated via orthology, IEA based on PIEZO2 (Hsa), pezo-1 (Cel)

Further genes annotated to more specific terms (1):
- Kcnn4 (potassium calcium-activated channel subfamily N member 4)

Identifier: DOID:0111575
Synonyms: desiccytosis gardos; DHS; hereditary desiccytosis; hereditary xerocytosis; xerocytosis gardos
Parent terms: is a congenital hemolytic anemia
Child terms with annotated genes: dehydrated hereditary stomatocytosis 1 (1); dehydrated hereditary stomatocytosis 2 (1)
